DNA replication, synthesis of primer
Saccharomyces cerevisiae S288C, Gene Ontology annotations

The synthesis of a short nucleotide polymer using one strand of unwound DNA as a template. The product is usually a RNA molecule between 4-15 nucleotides long that provides a free 3'-OH that can be extended by DNA-directed DNA polymerases. In certain conditions, for example in response to DNA damage, some primases synthesize a DNA primer.

Identifier: GO:0006269
Parent terms: is a RNA biosynthetic process; part of DNA-templated DNA replication
Aspect: biological process
Evidence codes: IBA biological aspect of ancestor; IDA direct assay; IEA electronic annotation

Genes annotated directly (3):
- PRI1 (DNA primase subunit PRI1): involved in, IDA PMID:2644256; IEA; IBA
- PRI2 (DNA primase subunit PRI2): involved in, IDA PMID:2644256; IEA; IBA
- RPO41 (DNA-directed RNA polymerase): involved in, IDA PMID:26184436
